Organism: Homo sapiens
Source: miEAA, miRWalk GO mature

microRNAs (12):
hsa-miR-378a-3p hsa-miR-193b-3p hsa-miR-30c-2-3p hsa-miR-7-5p hsa-miR-615-3p hsa-miR-101-3p hsa-miR-423-5p hsa-miR-24-3p hsa-miR-375-3p hsa-miR-192-5p hsa-miR-423-3p hsa-miR-9-5p

microRNA set: GO0000064 l ornithine transmembrane transporter activity
